Organism: Homo sapiens
Source: Enrichr library Virus-Host PPI P-HIPSTer 2020
Set type: human proteins that interact, or are predicted to interact, with a virus or viral protein
Resource: http://phipster.org/

Genes (15):
- STAT1 (signal transducer and activator of transcription 1)
- SIRT1 (sirtuin 1)
- BAG3 (BAG cochaperone 3)
- ELAVL1 (ELAV like RNA binding protein 1)
- PFAS (phosphoribosylformylglycinamidine synthase)
- ARRB2 (arrestin beta 2)
- ATM (ATM serine/threonine kinase)
- GRB2 (growth factor receptor bound protein 2)
- ESR1 (estrogen receptor 1)
- STAT3 (signal transducer and activator of transcription 3)
- SACK1F (scaffolding CK1 anchoring protein F)
- SRC (SRC proto-oncogene, non-receptor tyrosine kinase)
- FN1 (fibronectin 1)
- APP (amyloid beta precursor protein)
- EGFR (epidermal growth factor receptor)

Gene set: Ectromelia virus ERPV nicking/joining enzyme
